Organism: Homo sapiens
Source: Gene Ontology annotations
Aspect: biological process
Evidence codes: IDA direct assay; IEA electronic annotation

Genes annotated directly (3):
- FUT4 (fucosyltransferase 4): involved in, IDA PMID:29593094
- FUT9 (fucosyltransferase 9): involved in, IDA PMID:29593094; IDA PMID:37202521; IEA
- POFUT3 (protein O-fucosyltransferase 3): involved in, IEA

GO term: Lewis x epitope biosynthetic process
The chemical reactions and pathways resulting in the formation of a Lewis x epitope, a trisaccharide (beta-D-galactosyl-(1,4)-[alpha-L-fucosyl-(1,3)]-N-acetyl-beta-D-glucosamine) expressed on several glycolipids, glycoproteins, and proteoglycans of the nervous system. The related Lewis x epitope is formed by alpha(1,3) fucosylation of the N-acetylglucosaminyl residue of a type 2 histo-blood group antigen precursor disaccharide.
Identifier: GO:0106402
Parent terms: is a carbohydrate derivative biosynthetic process
